Organism: Homo sapiens
Source: Harmonizome dataset CTD Gene-Chemical Interactions
Set type: chemical
Association: gene-chemical associations by manual literature curation
Measurement: association by literature curation

Genes (8):
PYCARD, ST8SIA1, CDK4, CCND1, BCL2, ST3GAL5, CDK2, CCNE1

Set: G(M3) Ganglioside
Link: http://ctdbase.org/detail.go?type=chem&acc=D005679
